# Clec4f macs, Liver

Organism: Mus musculus
Source: singleCellBase
Tissue: Liver

Markers, PMID 32888418 (6):
Fcgr1, Zeb2, Mafb, H2-Aa, Sirpa, Csf1r

Papers: Osteopontin Expression Identifies a Subset of Recruited Macrophages Distinct from Kupffer Cells in the Fatty Liver
